protein binding (part 2 of 11)
Saccharomyces cerevisiae S288C, Gene Ontology annotations

Binding to a protein.

Identifier: GO:0005515
Synonyms: protein amino acid binding
Parent terms: is a binding
Child terms with annotated genes: SNARE binding (37); G-protein alpha-subunit binding (3); signaling receptor binding (3); calmodulin binding (14); profilin binding (2); cytoskeletal protein binding (114); transcription factor binding (73); enzyme binding (183); protein domain specific binding (19); clathrin binding (15); cyclin binding (6); heat shock protein binding (25); translation initiation factor binding (28); G-protein beta-subunit binding (4); G-protein gamma-subunit binding (1); ubiquitin-like protein binding (54); GTPase activating protein binding (2); histone binding (41); identical protein binding (197); ATP-dependent protein binding (1); phosphatidylinositol 3-kinase binding (1); transmembrane transporter binding (1); dynein light chain binding (1); dynein heavy chain binding (1); dynein intermediate chain binding (2); protein dimerization activity (75); calcium-dependent protein binding (1); cell adhesion molecule binding (4); protein kinase A binding (1); protein-folding chaperone binding (33); phosphoprotein binding (13); misfolded protein binding (12); dynein light intermediate chain binding (1); importin-alpha family protein binding (2); translation elongation factor binding (10); proline-rich region binding (1); scaffold protein binding (3); cullin family protein binding (4); modification-dependent protein binding (16); cargo receptor ligand activity (1); splicing factor binding (2)
Aspect: molecular function
Evidence codes: IDA direct assay; IPI physical interaction

Genes annotated directly, continued:
- IES5: enables, IPI with NHP10 PMID:10688190; IPI with NHP10 PMID:16429126; IPI with NHP10 PMID:24034245; IPI with NHP10 PMID:37968396
- BRF1: enables, IPI with SPT15 PMID:10788514; IPI with SPT15 PMID:37968396; IPI with SPT15 PMID:8340360
- GET2: enables, IPI with GET3 PMID:11805837; IPI with GET3 PMID:16429126; IPI with GET3 PMID:16816426; IPI with GET1 PMID:18724936; 4 more
- ROY1: enables, IPI with SKP1 (occurs in SCF ubiquitin ligase complex) PMID:11283612; IPI with YPT52 PMID:16429126; IPI with SKP1 (occurs in SCF ubiquitin ligase complex) PMID:16429126; IPI with YPT52 PMID:18719252; 4 more
- PDC1: enables, IPI with PDC5 PMID:16429126; IPI with PDC5 PMID:37968396
- RPB9: enables, IPI with RPB8 PMID:17937913; IPI with RPB8 PMID:37968396
- DNL4: enables, IPI with LIF1 PMID:11711435; IPI with LIF1 PMID:11805837; IPI with LIF1 PMID:18719252
- PSF1: enables, IPI with SLD5 PMID:10688190; IPI with SLD5 PMID:11283351; IPI with PSF2 PMID:14690591; IPI with CTF4 PMID:14690591; 11 more
- SPC2 (signal peptidase complex subunit SPC2): enables, IPI with SEC62 PMID:18467557; IPI with SPC1 PMID:18467557; IPI with SEC62 PMID:18719252; IPI with SEC62 PMID:37968396; 2 more
- MSP1: enables, IPI with ATG31 PMID:29650645
- SKI3: enables, IPI with SKI2 PMID:10744028; IPI with SKI8 PMID:10744028; IPI with SKI8 PMID:11805837; IPI with SKI2 PMID:16043509; 11 more
- MIC60 (Mic60p): enables, IPI with MIC19 (occurs in mitochondrion) PMID:22009199; IPI with MIC19 (occurs in mitochondrion) PMID:26416881; IPI with MIC19 (occurs in mitochondrion) PMID:37968396
- NTG2: enables, IPI with MET18 PMID:22678362; IPI with MLH1 PMID:23435383
- KIN1: enables, IPI with SWE1 PMID:20489023
- PKC1 (protein kinase C): enables, IPI with TOP2 PMID:16364307
- TRX1: enables, IPI with TRX2 PMID:31454312; IPI with TRX2 PMID:37968396
- HRT3: enables, IPI with SKP1 PMID:10688190; IPI with SKP1 PMID:11805837; IPI with SKP1 PMID:14747994; IPI with SKP1 PMID:17141224
- SUP35: enables, IPI with ECM32 PMID:10836794; IPI with ITT1 PMID:11570975; IPI with SUP45 PMID:16429126; IPI with SUP45 PMID:17008308; 3 more
- ERG26: enables, IPI with MCM7 PMID:11805826; IPI with ERG28 (occurs in endoplasmic reticulum) PMID:12119386; IPI with ERG9 PMID:16300994; IPI with ERG24 PMID:16300994; 4 more
- LAS17: enables, IPI with RVS167 PMID:10388809; IPI with RVS167 PMID:10688190; IPI with ACT1 PMID:10688190; IPI with LSB5 PMID:11743162; 59 more
- VPS53: enables, IPI with VPS52 PMID:10637310; IPI with VPS54 PMID:10637310; IPI with VPS54 PMID:12377769; IPI with ARL1 PMID:12620189; 7 more
- PCL9: enables, IPI with PHO85 PMID:10688190; IPI with PHO85 PMID:20489023; IPI with PHO85 PMID:9032248
- SAC6: enables, IPI with ACT1 PMID:11805837; IPI with ACT1 PMID:16429126; IPI with ACT1 PMID:17892321; IPI with ACT1 PMID:1956405
- FRS2: enables, IPI with FRS1 PMID:16429126; IPI with FRS1 PMID:37968396
- SPT7: enables, IPI with RTG2 PMID:12446794; IPI with SPT8 PMID:12446794; IPI with SPT8 PMID:16429126; IPI with HFI1 PMID:16429126; 13 more
- NBP2: enables, IPI with PTC1 PMID:10688190; IPI with PTC1 PMID:11283351; IPI with PBS2 PMID:11805837; IPI with STE20 PMID:15743816; 8 more
- CDC16: enables, IPI with DOC1 (occurs in anaphase-promoting complex) PMID:16429126; IPI with DOC1 (occurs in anaphase-promoting complex) PMID:21107322; IPI with DOC1 (occurs in anaphase-promoting complex) PMID:21186364; IPI with DOC1 (occurs in anaphase-promoting complex) PMID:23267104; 3 more
- OYE2: enables, IPI with OYE3 PMID:16429126; IPI with OYE3 PMID:37968396
- APM3: enables, IPI with APL6 PMID:11283351; IPI with APL6 PMID:11805826; IPI with APL5 PMID:11805826; IPI with APL5 PMID:11805837; 5 more
- THI3: enables, IPI with PDC2 PMID:19013460
- NUR1: enables, IPI with SRC1 PMID:16429126; IPI with SRC1 PMID:37968396
- SDO1 (guanine nucleotide exchange factor SDO1): enables, IPI with RIA1 PMID:30545121; IPI with RIA1 PMID:37968396
- SIR2: enables, IPI with SIR4 PMID:11805837; IPI with SIR4 PMID:15282295; IPI with CDC14 PMID:15282295; IPI with SIR4 PMID:16429126; 8 more
- GTR1 (Rag GTPase GTR1): enables, IPI with SLM4 PMID:18467557; IPI with MEH1 PMID:18467557; IPI with SLM4 PMID:23123112; IPI with GTR2 PMID:23123112; 6 more
- IPP1: enables, IPI with RSP5 PMID:16606443
- YCF1: enables, IPI with ADH1 PMID:23831759; IPI with RAS2 PMID:23831759; IPI with COF1 PMID:23831759
- TEC1: enables, IPI with STE12 PMID:11805837; IPI with STE12 PMID:16782869; IPI with STE12 PMID:20489023; IPI with STE12 PMID:37968396
- AMD1: enables, IPI with YJL070C PMID:16429126; IPI with PRP40 PMID:16606443; IPI with YJL070C PMID:18719252; IPI with YJL070C PMID:37968396
- PUP2: enables, IPI with PRE10 PMID:11595789; IPI with POC4 PMID:18278057; IPI with PRE10 PMID:18467557; IPI with RPN11 PMID:22037170; 2 more
- VPS60: enables, IPI with SNF7 PMID:18467557; IPI with VTA1 PMID:18467557; IPI with VTA1 PMID:18719252; IPI with VTA1 PMID:23105107; 2 more
- NPL6: enables, IPI with RSC8 (occurs in RSC-type complex) PMID:10688190; IPI with HSP82 (occurs in RSC-type complex) PMID:14729968; IPI with RSC8 (occurs in RSC-type complex) PMID:14729968; IPI with HSP82 (occurs in RSC-type complex) PMID:15766533; 8 more
- INO80: enables, IPI with NHP10 PMID:10688190; IPI with NHP10 PMID:14645854; IPI with NHP10 PMID:16429126; IPI with NHP10 PMID:24034245; 1 more
- ELP3: enables, IPI with IKI1 (occurs in transcription elongation factor complex) PMID:11689709; IPI with ELP2 (occurs in transcription elongation factor complex) PMID:11689709; IPI with ELP6 (occurs in transcription elongation factor complex) PMID:11689709; IPI with ELP2 (occurs in transcription elongation factor complex) PMID:11805837; 15 more
- RPP2A (ribosomal protein P2 RPP2A): enables, IPI with RPP0 PMID:12410829; IPI with RPP1B PMID:12410829; IPI with RPP2B PMID:31454312; IPI with RPP2B PMID:37968396; 2 more
- RAD59: enables, IPI with SNZ3 (has input SNZ3) PMID:10655498; IPI with RAD52 PMID:11805837; IPI with RAD52 PMID:37968396
- COX1: enables, IPI with COR1 PMID:17882259; IPI with COR1 PMID:37968396
- TAH1 (Tah1p): enables, IPI with PIH1 PMID:11283351; IPI with HSP82 PMID:15766533; IPI with HSP82 PMID:15879519; IPI with HSP82 PMID:18268103; 9 more
- MES1: enables, IPI with ARC1 PMID:16429126; IPI with ARC1 PMID:23161686; IPI with ARC1 PMID:37968396
- DBP8: enables, IPI with ESF2 PMID:14690591; IPI with DHR2 PMID:29054886; IPI with UTP22 PMID:29054886; IPI with ESF2 PMID:29054886; 1 more
- YJR084W: enables, IPI with RRI1 (occurs in COP9 signalosome) PMID:12446563; IPI with RRI1 (occurs in COP9 signalosome) PMID:12672462; IPI with THP3 PMID:21149575; IPI with THP3 PMID:37968396
- VAM3 (SNAP receptor VAM3): enables, IPI with VAM7 PMID:10385523; IPI with VTI1 PMID:10385523; IPI with NYV1 PMID:10385523; IPI with VAM7 PMID:10688190; 21 more
- CKA1: enables, IPI with CKA2 PMID:10688190; IPI with CKB2 PMID:10688190; IPI with CKA2 PMID:11805837; IPI with CKB2 PMID:11805837; 31 more
- LTE1 (mitotic regulator LTE1): enables, IPI with RAS2 PMID:12782684; IPI with KEL1 PMID:16429126; IPI with KEL1 PMID:18719252
- MRS4: enables, IPI with MPM1 PMID:16429126; IPI with MPM1 PMID:37968396
- YOP1: enables, IPI with YIP1 (has input YIP1) PMID:11278413; IPI with RTN1 PMID:16469703; IPI with RTN2 PMID:16469703; IPI with SEY1 PMID:19665976; 4 more
- DEP1: enables, IPI with ASH1 PMID:21179020; IPI with ASH1 PMID:37968396
- SSA2: enables, IPI with HSP82 PMID:15766533; IPI with PUT2 PMID:16429126; IPI with MDH1 PMID:16429126; IPI with COQ1 PMID:16429126; 17 more
- TRR1: enables, IPI with RHO5 PMID:11805837; IPI with TRR2 PMID:16429126; IPI with RHO5 PMID:18216266; IPI with TRR2 PMID:18719252; 2 more
- AHC1: enables, IPI with AHC2 PMID:10688190; IPI with AHC2 PMID:21734642; IPI with AHC2 PMID:37968396
- KSP1: enables, IPI with KOG1 PMID:11805837; IPI with TOR1 PMID:20489023; IPI with KOG1 PMID:20489023; IPI with KOG1 PMID:37968396
- SSN2: enables, IPI with SRB4 PMID:15477388; IPI with SRB4 PMID:16429126; IPI with DST1 PMID:21057455; IPI with SRB4 PMID:37968396
- GRR1: enables, IPI with SKP1 PMID:10688190; IPI with SKP1 PMID:11805837; IPI with CDC53 PMID:11805837; IPI with SKP1 PMID:12008900; 10 more
- DPH1: enables, IPI with DPH2 PMID:16429126; IPI with DPH2 PMID:18719252; IPI with KTI11 PMID:25543256; IPI with DPH2 PMID:31463593; 2 more
- TRM112: enables, IPI with TRM11 PMID:15899842; IPI with TRM9 PMID:16429126; IPI with MTQ2 PMID:16429126; IPI with TRM11 PMID:16429126; 8 more
- MSH3: enables, IPI with MSH2 PMID:16429126; IPI with MSH2 PMID:37968396; IPI with MSH2 PMID:8805366
- GID8: enables, IPI with GID7 PMID:11805837; IPI with VID30 PMID:16429126; IPI with VID30 PMID:16872538; IPI with GID7 PMID:18719252; 3 more
- SEC14: enables, IPI with PTC7 PMID:18719252; IPI with PTC7 PMID:20489023; IPI with PTC7 PMID:23934110; IPI with PTC7 PMID:37968396
- TAF7 (TATA-binding protein-associated factor TAF7): enables, IPI with BDF1 PMID:10783167; IPI with TAF1 PMID:12582245; IPI with BDF1 PMID:18719252; IPI with TAF1 PMID:21179020; 1 more
- VPS55: enables, IPI with VPS68 (occurs in endosome membrane) PMID:18216282; IPI with VPS68 (occurs in endosome membrane) PMID:18719252
- POL32: enables, IPI with POL30 PMID:16782870; IPI with REV1 PMID:19487673; IPI with POL30 PMID:20967232; IPI with REV1 PMID:24465179
- NUP116: enables, IPI with KAP95 PMID:11104765; IPI with MEX67 PMID:11104765; IPI with MEX67 PMID:12411502; IPI with GLE2 PMID:16429126; 19 more
- WHI4: enables, IPI with WHI3 PMID:31454312; IPI with WHI3 PMID:37968396
- TPS2 (trehalose-phosphatase TPS2): enables, IPI with TPS3 PMID:16429126; IPI with TSL1 PMID:16429126; IPI with TPS1 PMID:16429126; IPI with TPS3 PMID:20489023; 9 more
- VPS17: enables, IPI with VPS5 PMID:10688190; IPI with VPS5 PMID:14690591; IPI with YIP1 PMID:15263065; IPI with YIF1 PMID:15263065; 13 more
- LSB1 (Lsb1p): enables, IPI with AIM3 PMID:11283351; IPI with APP1 PMID:11743162; IPI with RSP5 PMID:11805837; IPI with RSP5 PMID:16606443; 7 more
- YBP2: enables, IPI with HRT1 PMID:10688190; IPI with HRT1 PMID:14690591; IPI with LSB3 PMID:14737190; IPI with HRT1 PMID:18719252; 2 more
- FRQ1: enables, IPI with PEX14 PMID:10688190; IPI with PEX14 PMID:14690591; IPI with PIK1 PMID:18719252; IPI with PEX14 PMID:18719252; 2 more
- VAC7: enables, IPI with VAC14 PMID:19037259
- LSM1: enables, IPI with LSM2 PMID:10688190; IPI with LSM4 PMID:10688190; IPI with PAT1 PMID:10900456; IPI with LSM2 PMID:10900456; 24 more
- UBX4: enables, IPI with CDC48 PMID:15258615; IPI with CDC48 PMID:18719252; IPI with CDC48 PMID:37968396
- PKP2: enables, IPI with PKP1 PMID:20489023; IPI with PKP1 PMID:37968396
- SIN3: enables, IPI with OPI1 PMID:11454208; IPI with RPD3 PMID:16275642; IPI with OPI1 PMID:16429126; IPI with RPD3 PMID:16429126; 9 more
- HSF1: enables, IPI with HSF1 PMID:3044612
- PAB1: enables, IPI with GIS2 PMID:11805837; IPI with MEX67 PMID:11805837; IPI with TIF4631 PMID:16429126; IPI with TIF4632 PMID:16429126; 12 more
- HRP1: enables, IPI with RNA14 PMID:11344258; IPI with KAP104 PMID:11805837; IPI with KAP104 PMID:16429126; IPI with KAP104 PMID:18532879; 2 more
- SUV3: enables, IPI with DSS1 PMID:17658549; IPI with DSS1 PMID:37968396
- PBI1: enables, IPI with PDR17 PMID:24366873
- SAH1: enables, IPI with CAF16 PMID:16429126; IPI with CAF16 PMID:18719252; IPI with CAF16 PMID:37968396
- NNF1: enables, IPI with SMC1 PMID:11087867; IPI with PAC1 PMID:11087867; IPI with NDC80 PMID:11087867; IPI with MTW1 PMID:14565975; 5 more
- GLE2: enables, IPI with NUP116 PMID:16429126; IPI with NUP116 PMID:37968396; IPI with NUP116 PMID:9463388
- RFU1: enables, IPI with DOA4 PMID:19410548; IPI with BRO1 PMID:19410548
- SWP1: enables, IPI with SEC61 PMID:15831493; IPI with SSS1 PMID:15831493; IPI with WBP1 PMID:16093310; IPI with OST1 PMID:16093310; 12 more
- WHI2: enables, IPI with PSR1 PMID:11805837; IPI with MSN2 PMID:12090248; IPI with PSR1 PMID:12090248; IPI with PSR1 PMID:18719252; 1 more
- TSC13: enables, IPI with UniProtKB:Q9BW60 PMID:20937905
- SIR1: enables, IPI with ORC1 PMID:8622770
- SWD2: enables, IPI with GLC7 PMID:11742990; IPI with SET1 (occurs in Set1C/COMPASS complex) PMID:11742990; IPI with SPP1 (occurs in Set1C/COMPASS complex) PMID:11742990; IPI with SSU72 PMID:12819204; 12 more
- RAP1: enables, IPI with SIR3 PMID:11689698; IPI with SIR4 PMID:11689698; IPI with GCN4 PMID:21183953; IPI with ESA1 PMID:21183953; 5 more
- KEX2: enables, IPI with SLA1 PMID:17363896; IPI with KEX1 PMID:18467557; IPI with KEX1 PMID:37968396
- MLC2: enables, IPI with MYO1 (has input MYO1) PMID:15210731; IPI with MYO1 PMID:15210731; IPI with MYO1 PMID:16429126; IPI with MYO1 PMID:37968396
- NOP53: enables, IPI with FPR3 PMID:21179020; IPI with ARX1 PMID:23045392; IPI with SPB1 PMID:25877921; IPI with FPR3 PMID:25877921; 8 more
- NOC2: enables, IPI with NOC3 PMID:11371346; IPI with MAK21 PMID:11371346; IPI with ERB1 PMID:11805837; IPI with MAK21 PMID:12446671; 69 more
- RLP7: enables, IPI with MAK5 PMID:16429126; IPI with NOC2 PMID:16429126; IPI with MAK21 PMID:16429126; IPI with NOG1 PMID:16888624; 16 more
- BMH2: enables, IPI with MSN2 PMID:10604478; IPI with BMH1 PMID:11805826; IPI with NTH1 PMID:11805826; IPI with BMH1 PMID:11805837; 9 more
- ADE17: enables, IPI with ADE16 PMID:16429126; IPI with SOL1 PMID:18467557; IPI with ADE16 PMID:18467557; IPI with ADE16 PMID:31454312; 2 more
- CRT10: enables, IPI with RTT101 PMID:18704118; IPI with RTT101 PMID:37968396
- SPT20: enables, IPI with SPT3 PMID:12186975; IPI with HFI1 PMID:12186975; IPI with SPT3 PMID:16429126; IPI with SGF73 PMID:16429126; 13 more
- DSL1: enables, IPI with TIP20 PMID:16429126; IPI with SEC39 PMID:16429126; IPI with TIP20 PMID:18719252; IPI with SEC39 PMID:18719252; 6 more
- SSB1: enables, IPI with TOM71 PMID:11805837; IPI with SSE1 PMID:16429126; IPI with TOM71 PMID:16429126; IPI with PFK26 PMID:16429126; 5 more
- SDH1: enables, IPI with SDH2 PMID:16429126; IPI with SDH5 PMID:19628817; IPI with SDH2 PMID:24954416; IPI with SDH8 PMID:24954416; 1 more
- KEL1: enables, IPI with PAC1 PMID:11087867; IPI with LTE1 PMID:16429126; IPI with KEL2 PMID:16429126; IPI with KEL2 PMID:18467557; 6 more
- HST1: enables, IPI with SUM1 (occurs in histone deacetylase complex) PMID:12612074; IPI with RFM1 (occurs in histone deacetylase complex) PMID:12612074; IPI with SIF2 PMID:16429126; IPI with SIF2 PMID:37968396; 2 more
- EMC1: enables, IPI with TOM5 PMID:25313861
- VMA1: enables, IPI with RAV1 PMID:11283612; IPI with VMA6 PMID:19081055; IPI with VMA6 PMID:19289121; IPI with VMA6 PMID:23142977; 3 more
- RPS2: enables, IPI with TSR4 (has input TSR4) PMID:31182640
- LCL3: enables, IPI with SHO1 PMID:14737190; IPI with SHO1 PMID:19841731
- OKP1: enables, IPI with DAM1 (occurs in kinetochore) PMID:12925767
- GRH1: enables, IPI with SEC23 (occurs in cis-Golgi network) PMID:16269340; IPI with SEC24 (occurs in cis-Golgi network) PMID:16269340; IPI with BUG1 (occurs in cis-Golgi network) PMID:16269340; IPI with SEC23 (occurs in cis-Golgi network) PMID:16429126; 8 more
- FAB1 (1-phosphatidylinositol-3-phosphate 5-kinase): enables, IPI with FIG4 PMID:19037259; IPI with VAC14 PMID:19037259; IPI with VAC14 PMID:20489023; IPI with VAC14 PMID:37968396
- APT1: enables, IPI with APT2 PMID:18719252; IPI with APT2 PMID:37968396
- NAF1: enables, IPI with NHP2 PMID:11283351; IPI with CBF5 PMID:11805837; IPI with MRC1 PMID:14690591; IPI with NHP2 PMID:14690591; 7 more
- PNG1 (peptide-N4-(N-acetyl-beta-glucosaminyl)asparagine amidase): enables, IPI with RAD23 PMID:16401726; IPI with RAD23 PMID:37968396
- NSE5 (Smc5-Smc6 complex subunit NSE5): enables, IPI with KRE29 PMID:14690591; IPI with SMC5 PMID:14690591; IPI with KRE29 PMID:18719252; IPI with SMC5 PMID:25764370; 2 more
- ERG3: enables, IPI with ERG25 PMID:16300994; IPI with ERG25 PMID:18467557
- GSY1: enables, IPI with GSY2 PMID:16429126; IPI with GSY2 PMID:31454312; IPI with GSY2 PMID:37968396
- RAV1: enables, IPI with VMA2 PMID:11283612; IPI with VMA1 PMID:11283612; IPI with VMA4 PMID:11283612; IPI with VMA8 PMID:11283612; 11 more
- YDR034C-D: enables, IPI with RSP5 PMID:16606443
- YFH1: enables, IPI with ISU1 (occurs in mitochondrion) PMID:12947415; IPI with YHB1 PMID:15961414; IPI with ISU1 (occurs in mitochondrion) PMID:17186026
- LSG1: enables, IPI with TIF6 PMID:11805826; IPI with REI1 PMID:16429126; IPI with TIF6 PMID:16429126; IPI with REI1 PMID:18467557; 9 more
- ALY2: enables, IPI with RSP5 PMID:16429126; IPI with RSP5 PMID:16606443; IPI with RSP5 PMID:18976803; IPI with RSP5 PMID:20489023
- CHA1: enables, IPI with RCK1 PMID:11805837; IPI with RCK1 PMID:17892321
- SCS2 (phosphatidylinositol-binding protein SCS2): enables, IPI with OPI1 PMID:16004875; IPI with OPI1 PMID:16429126; IPI with SWH1 PMID:16429126; IPI with NUM1 PMID:16429126; 8 more
- SLZ1: enables, IPI with IME4 (has input IME4) PMID:22685417; IPI with IME4 PMID:22685417
- PIC2: enables, IPI with MPM1 PMID:16429126; IPI with MPM1 PMID:37968396
- UBX3 (clathrin-mediated endocytosis regulator UBX3): enables, IPI with CDC48 PMID:15258615; IPI with DSC2 PMID:25078903; IPI with CDC48 PMID:37968396
- DDI1 (Ddi1p): enables, IPI with UBI4 PMID:17082762; IPI with UniProtKB:P0CG48 PMID:20059542; IPI with UBI4 PMID:20059542
- UTP8 (Utp8p): enables, IPI with MPP10 PMID:12068309; IPI with UTP9 (occurs in ribonucleoprotein complex) PMID:12150911; IPI with UTP10 (occurs in ribonucleoprotein complex) PMID:12150911; IPI with UTP9 (occurs in ribonucleoprotein complex) PMID:16429126; 25 more
- CNA1: enables, IPI with CMD1 PMID:11805837; IPI with CMD1 PMID:16429126; IPI with CMD1 PMID:20489023; IPI with CMD1 PMID:37968396
- GPI17: enables, IPI with GPI16 PMID:15939668; IPI with GPI8 PMID:15939668; IPI with GPI16 PMID:16429126; IPI with GPI16 PMID:18467557; 4 more
- TCD1: enables, IPI with TCD2 PMID:37968396
- TEF4: enables, IPI with BUD27 PMID:17612295; IPI with BUD27 PMID:19387492
- CBP3: enables, IPI with CBP6 (occurs in mitochondrion) PMID:21670217; IPI with MRPL4 (occurs in mitochondrion) PMID:21670217; IPI with CBP6 (occurs in mitochondrion) PMID:37968396
- MMS2 (E2 ubiquitin-conjugating protein MMS2): enables, IPI with UBC13 PMID:11440714; IPI with UBC13 PMID:11805837; IPI with UBC13 PMID:16980971; IPI with UBC13 PMID:18467557; 1 more
- RUD3: enables, IPI with ARF1 (occurs in membrane) PMID:15504911
- UPF3: enables, IPI with NMD2 PMID:10688190; IPI with NMD2 PMID:37070168; IPI with NMD2 PMID:37968396; IPI with NMD2 PMID:9032286
- SPT5: enables, IPI with RTF1 PMID:11927560; IPI with CTR9 PMID:11927560; IPI with RPO21 PMID:12242279; IPI with SPT6 PMID:12242279; 20 more
- COG4: enables, IPI with COG2 (occurs in COG complex) PMID:10688190; IPI with COG3 (occurs in COG complex) PMID:12011112; IPI with COG2 (occurs in COG complex) PMID:12011112; IPI with COG3 (occurs in COG complex) PMID:15932880; 19 more
- CSM3: enables, IPI with TOF1 PMID:14742714; IPI with TOF1 PMID:15755447; IPI with TOF1 PMID:16429126; IPI with TOF1 PMID:18719252
- POC4: enables, IPI with IRC25 PMID:17707236; IPI with IRC25 PMID:18278055; IPI with PRE8 PMID:18278057; IPI with PUP2 PMID:18278057; 5 more
- SMK1: enables, IPI with HSP82 PMID:11805837; IPI with HSP82 PMID:15766533
- MYO4: enables, IPI with SHE3 PMID:11805837; IPI with SHE3 PMID:12446711; IPI with SHE2 PMID:16429126; IPI with SHE3 PMID:16429126; 8 more
- RPC53: enables, IPI with RPC37 PMID:10688190; IPI with RPC37 PMID:16429126; IPI with RPC37 PMID:37968396
- ARD1: enables, IPI with NAT1 PMID:11805826; IPI with NAT1 PMID:14517307; IPI with NAT1 PMID:1600941; IPI with NAT1 PMID:16429126; 1 more
- PRE9: enables, IPI with PRE8 PMID:11595789; IPI with PRE10 PMID:16429126; IPI with PRE8 PMID:16429126; IPI with PRE2 PMID:16429126; 8 more
- BRE1: enables, IPI with RAD6 PMID:19531475; IPI with RAD6 PMID:21179020
- LAC1 (sphingosine N-acyltransferase LAC1): enables, IPI with LAG1 PMID:15692566; IPI with LIP1 PMID:15692566; IPI with LAG1 PMID:16093310; IPI with LAG1 PMID:18467557; 2 more
- RAM2: enables, IPI with CDC43 PMID:10688190; IPI with RAM1 PMID:10688190; IPI with CDC43 PMID:16429126; IPI with RAM1 PMID:16429126; 4 more
- YHB1: enables, IPI with YFH1 PMID:15961414
- PEX1: enables, IPI with PEX6 (occurs in peroxisomal membrane; occurs in cytosol) PMID:16911527; IPI with PEX6 (occurs in peroxisomal membrane; occurs in cytosol) PMID:18719252; IPI with PEX6 (occurs in peroxisomal membrane; occurs in cytosol) PMID:22500805; IPI with PEX6 (occurs in peroxisomal membrane; occurs in cytosol) PMID:31454312; 1 more
- BET3: enables, IPI with TRS31 (occurs in TRAPP complex) PMID:10688190; IPI with TRS20 (occurs in TRAPP complex) PMID:11283351; IPI with TRS20 (occurs in TRAPP complex) PMID:11805826; IPI with TRS31 (occurs in TRAPP complex) PMID:11805826; 31 more
- ELC1: enables, IPI with ELA1 PMID:10753924; IPI with RAD7 PMID:11805837; IPI with RAD7 PMID:16429126; IPI with RAD7 PMID:16675952; 1 more
- SWI6 (transcriptional regulator SWI6): enables, IPI with SWI4 PMID:10490612; IPI with SWI4 PMID:16429126; IPI with MBP1 PMID:16429126; IPI with CLN3 PMID:19823669; 6 more
- MIM1: enables, IPI with MIM2 (occurs in mitochondrion) PMID:22467864
- EDC3: enables, IPI with DHH1 PMID:10688190; IPI with DCP2 PMID:10688190; IPI with DCP2 PMID:10900456; IPI with DHH1 PMID:11283351; 9 more
- VPS74: enables, IPI with SSA2 PMID:16429126; IPI with SSA2 PMID:37968396
- SPO7: enables, IPI with NEM1 PMID:16429126; IPI with NEM1 PMID:37968396; IPI with NEM1 PMID:9822591
- GYP1: enables, IPI with UniProtKB:O35963 PMID:16855591; IPI with YPT32 PMID:19666511
- ERT1: enables, IPI with RDS2 PMID:11283351; IPI with YSC84 PMID:14737190; IPI with RVS167 PMID:14737190; IPI with LSB3 PMID:14737190; 4 more
- SAP190: enables, IPI with SIT4 PMID:11805837; IPI with SIT4 PMID:16429126; IPI with SIT4 PMID:19749176; IPI with SIT4 PMID:20489023
- RTG3: enables, IPI with RTG1 PMID:10848632; IPI with RTG1 PMID:16429126; IPI with RTG1 PMID:20489023; IPI with RTG1 PMID:37968396
- NUP53: enables, IPI with NDC1 PMID:10688190; IPI with NIC96 PMID:10688190; IPI with NUP157 PMID:10688190; IPI with NUP170 PMID:16429126; 9 more
- ADE1: enables, IPI with HSP82 PMID:15766533
- RTF1 (RNA polymerase-associated protein): enables, IPI with RPO21 PMID:11927560; IPI with SPT5 PMID:11927560; IPI with PAF1 PMID:11927560; IPI with LEO1 PMID:11927560; 20 more
- TIF4631: enables, IPI with CDC33 PMID:10409688; IPI with UniProtKB:P10081 PMID:10480875; IPI with CDC33 PMID:10887196; IPI with CDC33 PMID:11805826; 15 more
- MYO2: enables, IPI with KAR9 PMID:10984058; IPI with VAC17 PMID:12594460; IPI with VAC17 PMID:12642614; IPI with MLC1 PMID:15210731; 6 more
- LSM12: enables, IPI with PBP1 PMID:16429126; IPI with PBP1 PMID:18467557; IPI with PBP1 PMID:18719252; IPI with PBP1 PMID:37968396
- RIO2: enables, IPI with LTV1 PMID:12628929; IPI with LTV1 PMID:16429126; IPI with RPS3 PMID:16738661; IPI with LTV1 PMID:16738661; 3 more
- OTU1: enables, IPI with CDC48 PMID:16429126; IPI with CDC48 PMID:18719252; IPI with CDC48 PMID:37968396
- ATP12: enables, IPI with FMC1 PMID:16429126; IPI with FMC1 PMID:37968396
- PAC10: enables, IPI with YKE2 PMID:16429126; IPI with GIM3 PMID:16429126; IPI with GIM5 PMID:16429126; IPI with YKE2 PMID:18467557; 8 more
- RPC25 (DNA-directed RNA polymerase III subunit RPC25): enables, IPI with RPO31 PMID:16429126; IPI with RPC17 PMID:17937913; IPI with RPO31 PMID:18467557; IPI with RPO31 PMID:37968396; 1 more
- RPS9B: enables, IPI with RPS9A PMID:31454312; IPI with RPS9A PMID:37968396
- TOF2: enables, IPI with CSM1 PMID:15023545; IPI with CSM1 PMID:17043313; IPI with NET1 PMID:17043313; IPI with CDC14 PMID:17043313; 10 more
- DIA1: enables, IPI with RSP5 PMID:16606443; IPI with RSP5 PMID:18719252
- RKM1: enables, IPI with BCP1 PMID:16429126; IPI with BCP1 PMID:18719252; IPI with BCP1 PMID:37968396
- BUD32: enables, IPI with GRX4 PMID:11805837; IPI with KAE1 (occurs in EKC/KEOPS complex) PMID:11805837; IPI with CGI121 (occurs in EKC/KEOPS complex) PMID:11805837; IPI with GRX3 PMID:11805837; 23 more
- OCA1: enables, IPI with OCA2 PMID:10688190; IPI with OCA4 PMID:11283351; IPI with OCA2 PMID:11805837; IPI with SIW14 PMID:11805837; 9 more
- SHR3: enables, IPI with GNP1 PMID:10688190; IPI with CSG2 PMID:16093310; IPI with BAP2 PMID:16093310; IPI with GNP1 PMID:16093310; 5 more
- MLC1: enables, IPI with IQG1 (has input IQG1) PMID:10873803; IPI with IQG1 PMID:10873803; IPI with IQG1 (has input IQG1) PMID:11082046; IPI with MYO1 PMID:11082046; 13 more
- VMA7: enables, IPI with VMA6 PMID:16429126; IPI with VPH1 PMID:16429126; IPI with VMA8 PMID:16429126; IPI with VMA13 PMID:16429126; 12 more
- RAD61 (Rad61p): enables, IPI with SMC3 PMID:23395900
- UME6 (DNA-binding transcriptional regulator UME6): enables, IPI with IME1 PMID:10545448; IPI with IME1 PMID:15282298; IPI with IME1 PMID:8628320
- SLI15: enables, IPI with IPL1 (occurs in kinetochore) PMID:12408861; IPI with BIR1 (occurs in kinetochore) PMID:12408861; IPI with DAM1 (occurs in kinetochore) PMID:12925767; IPI with IPL1 (occurs in kinetochore) PMID:18719252; 7 more
- RBG2: enables, IPI with GIR2 PMID:10688190; IPI with GIR2 PMID:11805837; IPI with GIR2 PMID:16429126; IPI with GIR2 PMID:18467557; 2 more
- YPP1: enables, IPI with STT4 PMID:14690591; IPI with STT4 PMID:20489023; IPI with STT4 PMID:37968396
- HXK1: enables, IPI with HXK2 PMID:31454312; IPI with HXK2 PMID:37968396
- KGD1: enables, IPI with KGD2 (occurs in mitochondrion) PMID:16429126; IPI with KGD4 (occurs in mitochondrion) PMID:16429126; IPI with KGD2 (occurs in mitochondrion) PMID:25165143; IPI with KGD4 (occurs in mitochondrion) PMID:25165143; 2 more
- SRP21: enables, IPI with SEC65 (occurs in signal recognition particle) PMID:10921896; IPI with SEC65 (occurs in signal recognition particle) PMID:16429126; IPI with SEC65 (occurs in signal recognition particle) PMID:37968396; IPI with SEC65 (occurs in signal recognition particle) PMID:7925282
- RSC8: enables, IPI with NPL6 (occurs in RSC-type complex) PMID:10688190; IPI with RSC6 (occurs in RSC-type complex) PMID:11283351; IPI with RSC6 (occurs in RSC-type complex) PMID:11931764; IPI with HTL1 PMID:12684875; 17 more
- RPB4 (DNA-directed RNA polymerase II subunit RPB4): enables, IPI with RPB7 PMID:15591044; IPI with RPB7 PMID:16429126; IPI with RPB7 PMID:16964259; IPI with RPB7 PMID:17937913; 6 more
- SNF6: enables, IPI with SWI3 PMID:15506919; IPI with SWI3 PMID:16429126; IPI with TAF14 PMID:16429126; IPI with SNF11 (occurs in SWI/SNF complex) PMID:16429126; 11 more
- GDI1: enables, IPI with YPT10 PMID:10394895; IPI with YPT1 PMID:11785952; IPI with SEC4 PMID:11785952; IPI with YPT7 PMID:11785952; 37 more
- RSC30: enables, IPI with RSC3 PMID:11336698; IPI with NPL6 PMID:16204215; IPI with RSC3 PMID:16429126; IPI with RSC3 PMID:37968396
- BNI1: enables, IPI with MYO3 PMID:11743162; IPI with UniProtKB:P68139 PMID:25482541
- EXO70: enables, IPI with SEC15 PMID:16249794; IPI with SEC6 PMID:16249794; IPI with SEC8 PMID:16249794; IPI with EXO84 PMID:16249794; 19 more
- SAS3: enables, IPI with SPT16 PMID:12077334; IPI with TAF14 PMID:12077334; IPI with YNG1 (occurs in NuA3 histone acetyltransferase complex) PMID:12077334; IPI with YNG1 (occurs in NuA3 histone acetyltransferase complex) PMID:12672825; 4 more
- GYP5: enables, IPI with RVS167 PMID:11805837; IPI with YSC84 PMID:14737190; IPI with RVS167 PMID:14737190; IPI with LSB3 PMID:14737190; 6 more
- ZRG8: enables, IPI with MYO5 PMID:14737190; IPI with MYO5 PMID:19841731
- INP51: enables, IPI with IRS4 PMID:15265867; IPI with TAX4 PMID:15265867; IPI with IRS4 PMID:37968396
- RTN1: enables, IPI with RTN1 PMID:16469703; IPI with YOP1 PMID:16469703; IPI with RTN2 PMID:16469703; IPI with SEC6 PMID:16624861; 7 more
- HSP104: enables, IPI with MDY2 PMID:20850366
- STT3: enables, IPI with OST4 PMID:10677492; IPI with OST3 PMID:12810948; IPI with WBP1 PMID:14530272; IPI with SEC61 PMID:15831493; 7 more
- RRN9: enables, IPI with RRN10 PMID:10688190; IPI with RRN10 PMID:18719252; IPI with RRN10 PMID:37968396
- SEI1: enables, IPI with LDB16 (occurs in lipid droplet) PMID:24434579; IPI with LDB16 (occurs in lipid droplet) PMID:37968396
- STH1: enables, IPI with HTL1 PMID:12417720; IPI with HTB1 PMID:12697820; IPI with HTB2 PMID:12697820; IPI with UniProtKB:P02309 PMID:12697820; 29 more
- TDA10: enables, IPI with PTC3 PMID:11805837; IPI with PTC3 PMID:18467557; IPI with PTC3 PMID:37968396
- VRP1: enables, IPI with MYO3 PMID:10648568; IPI with MYO5 PMID:10648568; IPI with HOF1 PMID:11260524; IPI with MYO3 PMID:11743162; 27 more
- KCC4 (serine/threonine protein kinase): enables, IPI with NAP1 PMID:10688190; IPI with NAP1 PMID:16429126; IPI with NAP1 PMID:20489023; IPI with NAP1 PMID:21179020; 1 more
- TFC7: enables, IPI with TFC1 PMID:16429126; IPI with TFC8 PMID:16429126; IPI with TFC1 PMID:17409385; IPI with TFC1 PMID:37968396; 1 more
- PRS1: enables, IPI with PRS3 PMID:16429126; IPI with PRS4 PMID:17892321; IPI with PRS3 PMID:17892321; IPI with PRS5 PMID:17892321; 4 more
- LEU9 (2-isopropylmalate synthase LEU9): enables, IPI with LEU4 PMID:16429126; IPI with LEU4 PMID:18719252; IPI with LEU4 (has input LEU4) PMID:25841022; IPI with LEU4 PMID:37968396
- RAD55: enables, IPI with RAD51 PMID:10688190; IPI with RAD51 PMID:11283351; IPI with RAD57 PMID:16569515; IPI with RAD57 PMID:18719252; 6 more
- HSC82: enables, IPI with ARO1 PMID:11805826; IPI with SRP1 PMID:11805837; IPI with ARO1 PMID:15766533; IPI with UniProtKB:P10081 PMID:15766533; 21 more
- PCL1: enables, IPI with PHO85 PMID:20489023; IPI with PHO85 PMID:7973731; IPI with PHO85 PMID:9032248
- MEC3: enables, IPI with RAD17 PMID:10688190; IPI with RAD17 PMID:11805837; IPI with DDC1 (occurs in nucleus; occurs in condensed nuclear chromosome) PMID:11805837; IPI with REV7 (occurs in zeta DNA polymerase complex) PMID:16169844; 6 more
- REC104: enables, IPI with SPO11 PMID:14992724; IPI with MEI4 PMID:14992724; IPI with REC102 PMID:14992724; IPI with REC102 PMID:15044957; 3 more
- OSH2: enables, IPI with MYO5 PMID:14737190; IPI with MYO5 PMID:16429126; IPI with MYO5 PMID:18467557; IPI with MYO3 PMID:19841731; 1 more
